GO term: mitochondrion organization
Species: Schizosaccharomyces pombe
Database: Gene Ontology annotations
Description: A process that is carried out at the cellular level which results in the assembly, arrangement of constituent parts, or disassembly of a mitochondrion; includes mitochondrial morphogenesis and distribution, and replication of the mitochondrial genome as well as synthesis of new mitochondrial components.
Identifier: GO:0007005
Synonyms: mitochondria organization; mitochondrial biogenesis; mitochondrial organization; mitochondrion biogenesis; mitochondrion organisation
Parent terms: is a organelle organization
Child terms with annotated genes: mitochondrial fission (4); mitochondrial membrane organization (53); mitochondrial fusion (4); mitochondrial respiratory chain complex assembly (44); mitochondrial protein catabolic process (3); mitochondrial respirasome assembly (2)
Aspect: biological process
Evidence codes: IBA biological aspect of ancestor; IDA direct assay; IEA electronic annotation; IMP mutant phenotype

Genes annotated directly (5):
- lon1 (Lon protease): involved in, IBA; IEA
- mdm10 (Mdm10/Mdm12/Mmm1 complex subunit Mdm10): involved in, IEA
- mdm12 (ERMES complex subunit MDM12): involved in, IEA
- mmm1 (ERMES complex subunit Mmm1): involved in, IEA
- msp1 (dynamin family GTPase Msp1): involved in, IDA PMID:19567474; IMP PMID:9928955

Genes annotated directly: involved in, IBA (9):
mcp60, nca2, SPOM_SPBC16G5.07C, phb2, vps1302, cqd2, yme1, phb1, vps1301

Genes annotated directly: involved in, IEA; IBA (5):
- mix17 (CHCH domain-containing protein)
- dml1 (GTPase dml1)
- mdm31 (protein Mdm31)
- gem1 (ERMES complex GTPase subunit Gem1)
- mdm34 (protein Mdm34)

Further genes annotated to more specific terms (94):
- mmc1 (protein Mmc1)
- atp12 (F1-ATPase chaperone Atp12)
- atp10 (F1-F0 ATPase assembly protein)
- mdv1 (CCR4-Not complex subunit Caf4/Mdv1)
- mtx1 (metaxin 1)
- fmc1 (F1F0 ATP synthase assembly factor Fmc1)
- mic60 (MICOS complex subunit Mic60)
- fis1 (protein Fis1)
- tim9 (Tim9-Tim10 complex subunit Tim9)
- mtx2 (metaxin 1)
- atp23 (peptidase Atp23)
- tim10 (Tim9-Tim10 complex subunit Tim10)
- tim50 (TIM23 translocase complex subunit Tim50)
- tim8 (TIM22 inner membrane protein import complex subunit Tim8)
- coa6 (cytochrome c oxidase subunit VIb related protein)
- fzo1 (dynamin-like GTPase fzo1)
- mic10 (MICOS complex subunit mic10)
- tom20 (TOM complex subunit Tom20)
- rcf2 (cytochrome c oxidase subunit Rcf2)
- tim54 (TIM22 inner membrane protein import complex subunit Tim54)
- emr1 (ermes regulator Emr1)
- mic26 (protein Mic26)
- SPOM_SPAC25A8.03C (uncharacterized protein)
- cox1101 (rsm22-cox11 tandem protein cox1101)
- coa3 (Cytochrome c oxidase assembly factor Coa3)
- SPOM_SPAC4H3.01 (DNAJ domain-containing protein type Caj1/Djp1)
- cbp4 (protein Cbp4)
- crd1 (cardiolipin synthase/ hydrolase fusion protein Crd1;mitochondrial hydrolase, N-terminal portion of Crd1 fusion protein)
- ina22 (protein Ina22)
- mim1 (MIM complex subunit Mim1)
- atg44 (mitofissin Atg44)
- gep4 (cardiolipin synthase PGP phosphatase domain-containing Gep4)
- cox17 (cytochrome C oxidase copper chaperone Cox17)
- SPOM_SPBC3E7.11C (DNAJ domain-containing protein type Caj1/Djp1)
- sdh7 (ACN9 family protein)
- she9 (protein She9)
- pgs1 (CDP-diacylglycerol--glycerol-3-phosphate 3-phosphatidyltransferase)
- pls1 (phospholipid scramblase)
- mgr2 (protein Mgr2)
- tom6 (uncharacterized protein)
- SPOM_SPAC9E9.15 (protein CIA30)
- tom70 (TOM complex subunit Tom70)
- tom22 (TOM complex subunit Tom22)
- bcs1 (iron-sulfur protein assembly ATPase)
- cox18 (protein Cox18)
- mgr3 (TPR repeat-containing protein)
- mib1 (DNAJC11 family protein)
- SPOM_SPBP22H7.04 (uncharacterized protein)
- tom7 (mitochondrial TOM complex subunit Tom7)
- coa5 (cytochrome c oxidase assembly protein Coa5)
- tim17 (TIM23 translocase complex subunit Tim17)
- pet117 (Pet117 cytochrome c oxidase assemby protein)
- cbp3 (ubiquinol cytochrome-c reductase assembly protein Cbp3)
- min8 (protein Min8)
- mim2 (protein mim2)
- coa4 (respiratory chain complex assembly protein)
- rcf1 (cytochrome c oxidase subunit Rcf1)
- oxa102 (translocase Oxa101)
- mic19 (protein Mic19)
- tom5 (TOM complex subunit Tom5)
- cox19 (Cu chaperone)
- SPOM_SPBC3H7.08C (uncharacterized protein)
- oxa101 (translocase Oxa101)
- cbp6 (respiratory chain complex assembly protein Cbp6)
- ina17 (mitochondrial F1-FO ATP synthase peripheral stalk assembly factor Ina17)
- sdh8 (protein Sdh8)
- tom40 (TOM complex subunit Tom40)
- coa2 (cytochrome C oxidase assembly factor Coa2)
- sam50 (sorting and assembly machinery complex subunit Sam50)
- cox14 (cytochrome c oxidase assembly protein Cox14)
- tam41 (putative protein Tam41)
- mzm1 (chaperone protein Mzm1)
- cox1102 (rsm22-cox11 tandem protein cox1102)
- dnm1 (dynamin-related GTPase Dnm1)
- tim13 (TIM22 inner membrane protein import complex subunit Tim13)
- ugo1 (transport protein Ugo1)
- mba1 (respiratory complex assembly protein)
- tim21 (TIM23 translocase complex subunit Tim21)
- SPOM_SPAC1834.10C (uncharacterized protein)
- sdh6 (succinate dehydrogenase assembly factor 1)
- emi5 (succinate dehydrogenase subunit Emi5)
- cox20 (respiratory chain complex IV assembly protein Cox20)
- sdh3 (succinate dehydrogenase cytochrome B subunit)
- mss51 (splicing suppressor Mss51)
- atp11 (F1-ATPase chaperone Atp11)
- cmc1 (cytochrome c oxidase assembly protein Cmc1)
- cox16 (cytochrome c oxidase assembly protein Cox16)
- tim23 (TIM23 translocase complex subunit Tim23)
- shy1 (cytochrome c oxidase assembly protein Shy1)
- coa1 (cytochrome oxidase complex assembly protein coa1)
- sdd3 (metallopeptidase)
- tim22 (TIM22 inner membrane protein import complex subunit Tim22)
- sco1 (copper chaperone Sco1)
- cmc2 (cytochrome c oxidase biogenesis protein cmc2)
